Organism: Homo sapiens
Source: Gene Ontology annotations
Aspect: biological process
Evidence codes: IEA electronic annotation; IMP mutant phenotype

Genes annotated directly (1):
- OPN5 (opsin 5): involved in, IMP PMID:22043319; IEA

GO term: phototransduction, UV
The sequence of reactions within a cell required to convert absorbed photons from UV light into a molecular signal; ultraviolet radiation is electromagnetic radiation with a wavelength in the range of 10 to 400 nanometers.
Identifier: GO:0007604
Synonyms: phototransduction, ultraviolet light; phototransduction, ultraviolet radiation; phototransduction, UV light; phototransduction, UV radiation
Parent terms: is a phototransduction; is a detection of UV; is a cellular response to UV
